GO term: histone mRNA catabolic process
Species: Candida albicans SC5314
Database: Gene Ontology annotations
Description: The chemical reactions and pathways resulting in the breakdown of histone messenger RNA (mRNA).
Identifier: GO:0071044
Parent terms: is a nuclear-transcribed mRNA catabolic process; is a histone mRNA metabolic process
Aspect: biological process
Evidence codes: IBA biological aspect of ancestor

Genes annotated directly (1):
- RRP6 (exosome nuclease subunit): involved in, IBA
